Organism: Mus musculus
Source: MSigDB 2026.2.Mm, GO biological process

Members (43):
- Acacb (acetyl-Coenzyme A carboxylase beta)
- Acadl (acyl-Coenzyme A dehydrogenase, long-chain)
- Acadvl (acyl-Coenzyme A dehydrogenase, very long chain)
- Akt1 (Akt serine/threonine kinase 1)
- Angptl4 (angiopoietin-like 4)
- Apoc1 (apolipoprotein C-I)
- Apoc3 (apolipoprotein C-III)
- Appl2 (adaptor protein, phosphotyrosine interaction, PH domain and leucine zipper containing 2)
- Brca1 (breast cancer 1, early onset)
- Ceacam1 (CEA cell adhesion molecule 1)
- Ceacam2 (CEA cell adhesion molecule 2)
- Cnr1 (cannabinoid receptor 1)
- Cop1 (COP1, E3 ubiquitin ligase)
- Cyp7a1 (cytochrome P450, family 7, subfamily a, polypeptide 1)
- Dcaf5 (DDB1 and CUL4 associated factor 5)
- Dgat2 (diacylglycerol O-acyltransferase 2)
- Erlin1 (ER lipid raft associated 1)
- Erlin2 (ER lipid raft associated 2)
- Etfbkmt (electron transfer flavoprotein beta subunit lysine methyltransferase)
- Fmo1 (flavin containing monooxygenase 1)
- Fmo2 (flavin containing monooxygenase 2)
- Fmo4 (flavin containing monooxygenase 4)
- Ins1 (insulin I)
- Ins2 (insulin II)
- Insig1 (insulin induced gene 1)
- Insig2 (insulin induced gene 2)
- Kat2b (K(lysine) acetyltransferase 2B)
- Kif12 (kinesin family member 12)
- Klhl25 (kelch-like 25)
- Mfsd2a (MFSD2 lysolipid transporter A, lysophospholipid)
- Mir199a-2 (microRNA 199a-2)
- Mir214 (microRNA 214)
- Ncor1 (nuclear receptor co-repressor 1)
- Pibf1 (progesterone immunomodulatory binding factor 1)
- Plin5 (perilipin 5)
- Sirt1 (sirtuin 1)
- Sirt2 (sirtuin 2)
- Sirt4 (sirtuin 4)
- Slc22a13 (solute carrier family 22 (organic cation transporter), member 13)
- Sox9 (SRY (sex determining region Y)-box 9)
- Trib3 (tribbles pseudokinase 3)
- Ubr4 (ubiquitin protein ligase E3 component n-recognin 4)
- Wdtc1 (WD and tetratricopeptide repeats 1)

Gene list: GOBP_NEGATIVE_REGULATION_OF_FATTY_ACID_METABOLIC_PROCESS
negative regulation of fatty acid metabolic process
Exact source: GO:0045922
